KALRN (kalirin RhoGEF kinase)
Homo sapiens, KEA3, prePPI library

Content: binding partners predicted by PrePPI

Interacting proteins (1672):
AAK1, ABCA1, ABI1, ABI2, ABI3, ABL1, ABL2, ABR, ABRA, ACAP1, ACAP2, ACR, ACSL4, ACSL6, ACTB, ACTN1, ACTN2, ACTN3, ACTN4, ACTR3, ACVR1, ACVR1B, ACVR1C, ACVR2B, ACVRL1,
ADAMTSL1, ADAMTSL3, ADAP1, ADAP2, ADGRB1, ADNP, ADORA1, ADORA2A, ADRA1A, ADRA2A, ADRA2B, ADRA2C, ADRB2, AGAP1, AGAP11, AGAP2, AGAP3, AGAP4, AGAP5, AGAP7P, AGER, AGFG2, AGTR1, AHI1, AIPL1,
AKAP13, AKAP5, AKT1, AKT2, AKT3, ALCAM, ALK, ALPK2, ALPK3, ALS2, AMHR2, AMIGO1, AMPH, ANAPC2, ANGPT2, ANGPT4, ANGPTL3, ANK1, ANK2, ANKAR, ANKEF1, ANKK1, ANKMY2, ANKRD13C, ANKRD24,
ANKRD27, ANKRD34A, ANKRD34B, ANKRD37, ANKRD52, ANKRD55, ANKRD6, ANKS1B, ANKS4B, ANTXR1, ANXA7, AP2A1, APBB1, APC, APLP1, APOA1, APOA4, APOE, APP, ARAF, ARAP1, ARAP2, ARAP3, ARF1, ARF6,
ARFIP2, ARHGAP1, ARHGAP10, ARHGAP17, ARHGAP26, ARHGAP27, ARHGAP29, ARHGAP31, ARHGAP35, ARHGAP4, ARHGAP42, ARHGAP5, ARHGAP6, ARHGDIA, ARHGDIG, ARHGEF1, ARHGEF10, ARHGEF10L, ARHGEF11, ARHGEF12, ARHGEF15, ARHGEF16, ARHGEF17, ARHGEF18, ARHGEF19,
ARHGEF2, ARHGEF25, ARHGEF26, ARHGEF28, ARHGEF3, ARHGEF33, ARHGEF37, ARHGEF38, ARHGEF39, ARHGEF4, ARHGEF40, ARHGEF5, ARHGEF6, ARHGEF7, ARHGEF9, ARRB1, ARRB2, ARX, ASAP1, ASAP2, ASAP3, ASB10, ASB11, ASB12, ASB14,
ASB15, ASB16, ASB18, ASB4, ASPG, ATF1, ATF5, ATL1, ATM, ATN1, ATOH1, ATP1B1, ATXN7, AURKA, AURKB, AURKC, AZU1, B2M, BACH1, BAD, BAG1, BAG3, BAG4, BAG6, BAIAP2,
BAIAP2L1, BAIAP2L2, BARD1, BARHL2, BAZ1B, BBS4, BCAR1, BCAR3, BCL11B, BCL2, BCL2L11, BCL2L13, BCL3, BCL6, BCL9L, BCR, BDNF, BIN1, BIN2, BLK, BMP2, BMPR1A, BMPR1B, BMPR2, BMX,
BOC, BRAF, BRCA1, BRD4, BRSK1, BRSK2, BTK, BTNL9, BTRC, BUB1, BUB1B, CAB39L, CABP4, CACNA1A, CACNA1B, CACNA1F, CACNA1G, CACNA1S, CACNB1, CACNB4, CADM1, CADM2, CALR, CALU, CAMK1,
CAMK1D, CAMK1G, CAMK2A, CAMK2B, CAMK2D, CAMK2G, CAMK4, CAMKK1, CAMKK2, CAMKV, CAND1, CAP1, CAPN1, CASK, CASKIN1, CASP10, CASP2, CASP3, CASP8, CASP8AP2, CASP9, CBARP, CBL, CBLB, CCDC88A,
CCK, CCKAR, CCL11, CCL24, CCL26, CCNA2, CCNB1, CCND1, CCND2, CCND3, CCNE1, CCNE2, CCNF, CCNG1, CCNG2, CCNP, CCNT1, CCNY, CD2, CD200R1L, CD2AP, CD3E, CD4, CD5, CD7,
CD8A, CDC20, CDC23, CDC42, CDC42BPA, CDC42BPB, CDC42BPG, CDC5L, CDH1, CDH13, CDH2, CDH4, CDK1, CDK10, CDK11B, CDK12, CDK13, CDK14, CDK15, CDK16, CDK18, CDK2, CDK20, CDK4, CDK5,
CDK5R1, CDK5R2, CDK6, CDK7, CDK8, CDK9, CDKL1, CDKL2, CDKL3, CDKL5, CDKN1A, CDKN2A, CDKN2C, CEACAM21, CEBPB, CELF4, CELSR2, CELSR3, CFLAR, CHAT, CHEK1, CHEK2, CHERP, CHL1, CHMP7,
CHP2, CHRFAM7A, CHRM1, CHRNA1, CHRNA10, CHRNA2, CHRNA3, CHRNA4, CHRNA7, CHRNB1, CHRNB2, CHRNB3, CHRNB4, CHUK, CILK1, CIT, CLK1, CLK2, CLK3, CLK4, CLTC, CLUH, CMA1, CNKSR1, CNKSR2,
CNR1, CNTN2, CNTN3, CNTN4, CNTN6, COIL, COPB1, COQ7, COQ8A, CORO1C, COX4I1, COX5A, CPLANE2, CRADD, CREB1, CREB3L1, CREBBP, CRH, CRK, CRKL, CRTAM, CRX, CSK, CSNK1A1, CSNK1A1L,
CSNK1D, CSNK1E, CSNK1G1, CSNK1G2, CSNK2A1, CSNK2A2, CSNK2A3, CTBP1, CTNNA2, CTNNB1, CTRB1, CTRB2, CTRL, CTTN, CTTNBP2, CUL1, CUL2, CUL3, CUL4A, CUL5, CUL9, CXADR, CXCR4, CYFIP1, CYFIP2,
CYTH2, CYTH3, CYTH4, DAB2, DAB2IP, DAPK1, DAPK2, DAPK3, DAXX, DBN1, DBNL, DCC, DCLK1, DCLK2, DCLK3, DCX, DDR1, DDR2, DDX3X, DGKZ, DIABLO, DICER1, DIRAS1, DIRAS2, DISC1,
DLC1, DLG2, DLG4, DLGAP1, DLGAP2, DLGAP4, DLL1, DLL3, DLX1, DLX2, DLX5, DMD, DMPK, DNAI2, DNAJA3, DNAJC22, DNM1, DNM1L, DNM2, DNM3, DNMBP, DNMT3B, DOC2A, DOC2B, DOCK1,
DOCK3, DOCK5, DOCK7, DOK1, DOK2, DOK3, DOK7, DPF2, DPYSL2, DPYSL5, DRD1, DRD2, DRD3, DRP2, DSCAM, DSCAML1, DSP, DST, DSTYK, DTNBP1, DVL1, DYNC1H1, DYNC2LI1, DYRK1A, DYRK1B,
DYRK2, DYRK3, DZANK1, ECT2, ECT2L, EEF2K, EFCAB6, EFHD1, EFNA1, EFNB1, EFS, EGFR, EIF2AK1, EIF2AK2, EIF2AK3, EIF2AK4, ELANE, ELAVL1, ELMO1, ELMO3, EMX1, EN1, EN2, ENAH, ENO3,
EP300, EPB41L5, EPHA1, EPHA10, EPHA2, EPHA3, EPHA4, EPHA5, EPHA6, EPHA7, EPHA8, EPHB1, EPHB2, EPHB3, EPHB6, EPO, EPS15, EPS8L1, EPS8L2, ERAS, ERBB2, ERBB3, ERBB4, ERN1, ERN2,
ERRFI1, ESPN, ESPNL, ESR1, ETS1, EVL, EVPL, EVPLL, EZR, F10, F2, FADD, FAF2, FANK1, FARP1, FARP2, FAS, FASLG, FASTK, FBLIM1, FCHSD1, FCHSD2, FCN2, FEM1A, FEM1B,
FEM1C, FER, FERMT2, FES, FEZ1, FEZF2, FGD1, FGD2, FGD3, FGD4, FGD5, FGD6, FGF10, FGF2, FGF20, FGF22, FGF7, FGFR1, FGFR2, FGFR3, FGFR4, FGFRL1, FGR, FICD, FKBP4,
FLNA, FLT1, FN1, FNBP1, FNBP1L, FOXA2, FOXG1, FOXJ1, FOXO1, FOXO4, FRK, FRMD1, FRMD7, FUT8, FYB1, FYN, FZR1, G3BP1, GAB1, GAB2, GAB4, GABPB1, GABRA6, GABRB1, GABRB2,
GABRB3, GABRD, GABRG1, GABRR1, GABRR2, GAK, GALR2, GAS7, GATA4, GBX2, GEM, GEMIN7, GFI1B, GFRA3, GGA2, GHRHR, GHRL, GHSR, GIT1, GIT2, GLI2, GLRA1, GLRA2, GLRA3, GLRB,
GMIP, GNA11, GNA12, GNA13, GNAI2, GNAO1, GNAQ, GNAT1, GNAT2, GNB1, GNB2, GPA33, GPANK1, GPR12, GPR55, GPR65, GPSM1, GRAP, GRAP2, GRAPL, GRB10, GRB2, GRIN1, GRIN2B, GRIN3A,
GRK1, GRK2, GRK3, GRK4, GRK5, GRK6, GRK7, GRM1, GRM5, GSK3A, GSK3B, GUCY2C, GUCY2D, GUCY2F, GZMA, GZMH, H2BC21, HAP1, HAPLN2, HCK, HCLS1, HDAC1, HDAC2, HDAC4, HDAC6,
HDAC9, HDGFL1, HEPACAM, HERC2, HES1, HGF, HGS, HIP1, HIP1R, HIPK1, HIPK2, HIPK3, HIPK4, HMCN1, HMGB1, HMGB3, HNRNPD, HOXA13, HOXA2, HOXD3, HRAS, HSPA12A, HSPA12B, HSPA4, HSPA5,
HSPA8, HSPA9, HSPG2, HTR3A, HTR3C, HTT, HUNK, ICA1L, ICAM5, ICMT, IFNB1, IFT27, IFT70A, IFT88, IGF1, IGF1R, IGKV1-39, IGKV1-5, IGKV1D-12, IGKV2-30, IGKV2D-28, IGKV2D-40, IGKV3-15, IGKV3-20, IGKV4-1,
IGKV5-2, IGLV3-1, IGLV3-27, IGLV7-43, IGSF3, IGSF8, IGSF9, IKBKB, IKBKE, IKBKG, IL12B, IL1RAPL1, IL6ST, ILK, INPP5D, INPP5J, INPPL1, INSR, INSRR, IQGAP1, IQSEC1, IQSEC2, IQSEC3, IRAK1, IRAK3,
IRAK4, IRS1, ISL2, ISLR2, ITCH, ITGA2, ITGA4, ITGB2, ITGB4, ITK, ITPKB, ITSN1, ITSN2, JAK1, JAK2, JAK3, KALRN, KANK4, KATNB1, KCNA5, KCTD13, KDM4B, KDR, KIDINS220, KIF5C,
KIN, KIRREL1, KIT, KLF7, KLHL1, KLK3, KLK4, KLK5, KLK6, KLK8, KNDC1, KRAS, KSR1, KSR2, L1CAM, L3MBTL1, LAG3, LALBA, LAMB1, LASP1, LATS1, LATS2, LBX1, LCK, LDB3,
LGI4, LHX1, LHX4, LHX5, LHX6, LIG4, LILRB1, LIMA1, LIMK1, LIMK2, LINGO1, LMTK1, LMTK2, LNX1, LPAR2, LPAR3, LRGUK, LRIG1, LRRC24, LRRC4C, LRRK1, LRRK2, LRRN2, LSAMP, LTK,
LYN, LZTS1, MACF1, MAFB, MAFF, MAG, MAK, MAP1B, MAP2, MAP2K1, MAP2K2, MAP2K3, MAP2K5, MAP2K6, MAP2K7, MAP3K1, MAP3K10, MAP3K11, MAP3K12, MAP3K13, MAP3K14, MAP3K19, MAP3K2, MAP3K20, MAP3K21,
MAP3K3, MAP3K4, MAP3K5, MAP3K6, MAP3K7, MAP3K8, MAP3K9, MAP4K1, MAP4K2, MAP4K3, MAP4K4, MAP4K5, MAPK1, MAPK10, MAPK11, MAPK12, MAPK13, MAPK14, MAPK15, MAPK3, MAPK4, MAPK6, MAPK8, MAPK8IP1, MAPK8IP2,
MAPK8IP3, MAPK9, MAPKAPK2, MAPKAPK3, MAPKAPK5, MAPT, MARCHF11, MARK1, MARK2, MARK3, MARK4, MASP2, MAST1, MAST2, MAST3, MAST4, MASTL, MATK, MAX, MBP, MCF2, MCF2L, MCF2L2, MDGA2, MELK,
MFAP3L, MFN2, MIA2, MIA3, MIB1, MIB2, MINK1, MKNK1, MKNK2, MNMIP1, MNX1, MOK, MOS, MPP4, MPP7, MPRIP, MRAS, MSH6, MTOR, MTSS1, MTSS2, MYC, MYCBP2, MYH10, MYH11,
MYH14, MYH9, MYL10, MYLK, MYLK2, MYLK3, MYLK4, MYO1E, MYO3A, MYO3B, MYO6, MYO7A, MYO7B, MYO9B, MYOD1, MYPN, MYRF, NASP, NCAM1, NCAN, NCF1, NCF4, NCK1, NCK2, NCKAP1,
NCKIPSD, NCOR1, NCOR2, NCR1, NCR3, NCS1, NCSTN, NDEL1, NDUFA9, NEB, NEBL, NECTIN1, NECTIN2, NECTIN4, NEDD4, NEDD4L, NEDD8, NEDD9, NEFL, NEFM, NEK1, NEK10, NEK11, NEK3, NEK4,
NEK6, NEK8, NEK9, NET1, NEUROD1, NEUROD2, NEUROG3, NEXN, NF2, NFASC, NFKBIA, NFKBID, NGEF, NGF, NGFR, NID2, NIM1K, NISCH, NKIRAS1, NKIRAS2, NKX2-1, NKX2-2, NKX2-5, NKX2-8, NKX6-1,
NLK, NLRP3, NOSTRIN, NOTCH1, NOTCH2, NOTCH3, NOTCH4, NOX5, NOXO1, NPHP1, NPHS1, NPR1, NPR2, NPTN, NR4A1, NRAS, NRBP1, NRBP2, NRCAM, NRK, NRL, NRP1, NTM, NTN1, NTRK1,
NTRK2, NTRK3, NUAK1, NUAK2, NUB1, NUDT12, NUMB, NUMBL, OBSCN, OMG, OPCML, OPHN1, OR10H3, OSBPL1A, OTOR, OTP, OTX2, OXSR1, P2RY2, PACSIN1, PACSIN2, PACSIN3, PAFAH1B1, PAK1, PAK2,
PAK3, PAK4, PAK5, PAK6, PALS1, PAM, PAPLN, PARD3, PARD6B, PASK, PAX4, PBX1, PCDH12, PCLO, PDCD1, PDGFB, PDGFRA, PDGFRB, PDGFRL, PDLIM5, PDPK1, PEAK1, PHIP, PHKG1, PHKG2,
PHOX2B, PICALM, PICK1, PIK3CA, PIK3R1, PIK3R2, PIM1, PIM3, PIP5K1C, PITX3, PKM, PKMYT1, PKN1, PKN2, PKN3, PLA2G6, PLCB4, PLCE1, PLCG1, PLCG2, PLD1, PLD2, PLEC, PLEK, PLEKHA7,
PLEKHG1, PLEKHG2, PLEKHG3, PLEKHG4, PLEKHG4B, PLEKHG5, PLEKHG6, PLEKHG7, PLG, PLK1, PLK2, PLK3, PLK4, PLK5, PLPPR4, PLS3, PLXNA3, PLXNB1, PLXNB2, PML, PNCK, PNPLA7, POPDC1, POU3F2, POU4F2,
POU4F3, PPARG, PPFIA1, PPFIA3, PPFIA4, PPP1R12A, PPP1R12B, PPP1R12C, PPP1R13B, PPP1R13L, PPP1R16A, PPP1R2, PPP1R27, PPP1R2P1, PPP2CA, PPP2CB, PPP2R1A, PPP2R5C, PPP5C, PRAG1, PREX1, PREX2, PRKAA1, PRKAA2, PRKAB1,
PRKACA, PRKACB, PRKACG, PRKAG1, PRKAG2, PRKAR1A, PRKAR1B, PRKAR2A, PRKAR2B, PRKCA, PRKCB, PRKCD, PRKCE, PRKCG, PRKCH, PRKCI, PRKCQ, PRKCZ, PRKD1, PRKD2, PRKD3, PRKG1, PRKG2, PRKN, PRKX,
PRKY, PRP4K, PRSS3, PRTN3, PSD, PSD2, PSD3, PSEN1, PSEN2, PSKH1, PSKH2, PSMD1, PSMD4, PSME3, PTEN, PTH, PTK2, PTK2B, PTK6, PTK7, PTPN11, PTPN23, PTPRD, PTPRF, PTPRG,
PTPRN, PTPRQ, PTPRS, PTPRZ1, RAB10, RAB11A, RAB11B, RAB13, RAB14, RAB15, RAB17, RAB1A, RAB1B, RAB1C, RAB26, RAB27B, RAB2A, RAB33A, RAB34, RAB37, RAB3A, RAB3B, RAB3C, RAB3D, RAB40A,
RAB40B, RAB41, RAB43, RAB4A, RAB4B, RAB5A, RAB5B, RAB5C, RAB6A, RAB6B, RAB7A, RAB8A, RAB8B, RABGAP1, RABL2B, RABL3, RABL6, RAC1, RAC2, RAC3, RAD23B, RAF1, RALA, RALBP1, RALGDS,
RALGPS1, RALGPS2, RAMP2, RAP1A, RAP1B, RAP2A, RAP2B, RAP2C, RAPGEF1, RAPGEF3, RAPGEF4, RAPGEF6, RAPSN, RARA, RASA1, RASA2, RASD2, RASEF, RASGRF1, RASGRF2, RASGRP2, RASGRP3, RASGRP4, RASL10B, RASL11B,
RASL12, RASSF1, RB1, RB1CC1, RBBP4, RBM20, RCN1, RDX, RELA, REM1, REM2, RERG, RET, RFXANK, RGL1, RGS7BP, RGS8, RGS9, RGS9BP, RHEB, RHOA, RHOB, RHOBTB1, RHOBTB2, RHOC,
RHOD, RHOF, RHOG, RHOJ, RHOQ, RHOT1, RHOT2, RHOU, RHOV, RIMBP2, RIMBP3, RIMBP3B, RIN1, RIN2, RIN3, RIPK1, RIPK2, RIPK3, RIPK4, RIT1, RIT2, RNASEL, RND1, RND2, RND3,
ROBO1, ROBO2, ROBO3, ROCK1, ROCK2, ROR1, ROR2, RPL14, RPL24, RPL27A, RPL35, RPS6KA1, RPS6KA2, RPS6KA3, RPS6KA4, RPS6KA5, RPS6KA6, RPS6KB1, RPS6KB2, RPS6KC1, RPS6KL1, RRAD, RRAGC, RRAS, RRAS2,
RREB1, RTN4, RTN4R, RTN4RL1, RTN4RL2, RUFY3, RUNX3, RXRA, RYK, RYR2, SBK1, SBK2, SCARF1, SCRIB, SCYL1, SCYL2, SDC2, SEC14L4, SEC23A, SEMA3F, SEMA4D, SEMA4F, SESTD1, SFN, SGK1,
SGK2, SGK3, SGSM1, SGSM3, SGTA, SH2B1, SH2B2, SH2D1A, SH2D3A, SH2D3C, SH3BP4, SH3D19, SH3GL1, SH3GL2, SH3GL3, SH3GLB1, SH3GLB2, SH3KBP1, SH3PXD2A, SH3PXD2B, SH3RF1, SH3RF3, SH3TC1, SH3YL1, SHANK2,
SHANK3, SHC1, SHC2, SHC3, SHF, SHH, SHOC2, SHROOM1, SHROOM2, SHROOM3, SIK1, SIK2, SIK3, SIN3A, SIPA1L1, SIRT1, SIX1, SKIL, SLA2, SLC11A2, SLC12A5, SLC24A2, SLC24A3, SLC8A2, SLIT1,
SLIT2, SLIT3, SLITRK1, SLITRK2, SLITRK3, SLITRK4, SLITRK5, SLK, SMAD1, SMAD2, SMAD3, SMAD7, SMARCA4, SNAP25, SNAP91, SNCA, SNCAIP, SNRK, SNX1, SNX18, SNX6, SOBP, SOCS1, SOCS3, SORBS1,
SORBS2, SORBS3, SOS1, SOS2, SOX11, SOX2, SOX5, SOX8, SPACA3, SPAG16, SPAST, SPATA13, SPEG, SPHK1, SPP1, SPRY1, SPRY2, SPTA1, SPTAN1, SPTB, SPTBN1, SPTBN2, SPTBN4, SPTBN5, SQSTM1,
SRC, SRCIN1, SRF, SRMS, SRPK1, SRPK2, SRPK3, SSH1, SST, SSTR3, STAC2, STAC3, STAT1, STAT3, STAT5A, STAT5B, STAT6, STK11, STK17A, STK17B, STK24, STK25, STK26, STK3, STK32A,
STK32B, STK32C, STK33, STK35, STK36, STK38, STK38L, STK39, STK4, STK40, STMN2, STMN3, STMN4, STRADB, STRN, STRN4, STUB1, STX11, STX19, STX1A, STX1B, STX2, STX3, STX4, STXBP1,
STXBP5L, STYK1, SUMO1, SUMO2, SUMO3, SYDE1, SYDE2, SYK, SYNE1, SYNGAP1, SYNJ1, TACR1, TAF1, TANC1, TANC2, TAOK1, TAOK2, TAOK3, TBC1D31, TBC1D5, TBCE, TBCK, TBK1, TCAP, TEC,
TEK, TENM1, TERF1, TESK1, TEX14, TGFB1I1, TGFBR1, TGFBR2, TGM2, TH, THRA, THY1, TIAM1, TIAM2, TICAM1, TLK1, TLK2, TLN1, TLX2, TMEM184A, TMPRSS15, TMTC1, TNC, TNF, TNFRSF10A,
TNFRSF25, TNIK, TNK2, TNKS, TNKS2, TNN, TNNI2, TNNI3K, TNR, TOX3, TP53, TP53BP2, TP73, TPM1, TPM2, TPM3, TRAF3, TRAF6, TRAPPC4, TRIB1, TRIB2, TRIB3, TRIM28, TRIM67, TRIO,
TRIP10, TSC1, TSC2, TSSK1B, TSSK2, TSSK3, TSSK4, TSSK6, TTBK1, TTBK2, TTC23, TTC8, TTC9B, TTN, TUBB4B, TULP1, TXK, TYK2, UACA, UBC, UBD, UBQLN2, UBTD2, UBTF, UHMK1,
ULK1, ULK2, ULK4, UNC13B, UNC5A, UNC5C, USF3, USH1G, VARS1, VASP, VAV1, VAV2, VAV3, VAX1, VCAM1, VCAN, VCL, VCP, VDR, VEGFC, VHL, VRK2, VRK3, VSIR, VSTM4,
WASF2, WDR33, WIPF3, WNK2, WNK3, WNK4, WNT1, WNT7A, WT1, XPO1, XRCC5, XRCC6, XYLT1, YES1, YWHAB, YWHAE, YWHAG, YWHAH, YWHAQ, YWHAZ, ZEB2, ZFHX3
